Hip pain
Homo sapiens, DisGeNET, all sources

UMLS: C4551516
Class: Sign or Symptom

Score 0.1 to 0.3 (6):
COL2A1, HNRNPA1, HNRNPA2B1, VCP, BSCL2, TRPV4

Score below 0.1, mostly text-mined (15):
DMD ACR CRYBG1 ATF3 COMP IFNG ADAM11 PDGFRA RHAG CCL22 BEST1 AURKB AIM2 SLC45A2 FIP1L1
